Cystocele
Homo sapiens, Human Phenotype Ontology gene annotations

Anterior vaginal wall prolapse with bulging of the bladder into the vagina.

Identifier: HP:0100645
Synonyms: Bladder hernia; Bladder prolapse; Dropped bladder; Prolapsed bladder
Parent terms: is a Abnormal bladder morphology; is a Pelvic organ prolapse

Genes with this phenotype in their diseases (2):
- COL3A1 (collagen type III alpha 1 chain): autosomal dominant Ehlers-Danlos syndrome, vascular type (OMIM:130050)
- SMAD3 (SMAD family member 3): aneurysm-osteoarthritis syndrome (OMIM:613795, 2/17)
